Synaptic term: extrasynaptic space
Species: Homo sapiens
Database: SynGO expert annotations, shown on human orthologs
Identifier: GO:0099544
Parent terms: under synapse
Child terms with annotated genes: perisynaptic extracellular matrix (6)

Genes annotated directly (1):
- PLAT (plasminogen activator, tissue type): (Cultured neurons, Over-expression, Wide-field fluorescence) PMID 16555239

Further genes annotated to more specific terms (6):
SLIT2, BCAN, NCAN, ACAN, TNR, TNC
